ANK3-related intellectual disability-sleep disturbance syndrome
Homo sapiens, Orphanet rare diseases and associated genes

A rare, genetic, syndromic intellectual disability disorder characterized by variable degrees of intellectual disability, behavioral problems (including attention deficit and hyperactivity disorder, autism spectrum disorder, and aggressiveness), an altered sleeping pattern, and delayed speech and language development associated with disruption of ankyrin-3 (ANK3 gene). Additional features observed may include muscular hypotonia and spasticity. Epilepsy, chronic hunger, and dysmorphic facial features have been reported.

Identifier: ORPHA:356996
Parent terms: is a Rare syndromic intellectual disability without multiple congenital anomalies/dysmorphic syndrome

Associated genes (1):
- ANK3 (ankyrin 3): disease-causing germline mutation(s), PMID:23390136
